# rutoside

Organism: Homo sapiens
Source: DrugCentral

Targets (8):
- ACHE (acetylcholinesterase (Yt blood group)): pIC50 7.92; enzyme
- ADRA2A (adrenoceptor alpha 2A): pKi 5.03; gpcr
- ADRA2C (adrenoceptor alpha 2C): pKi 5.02; gpcr
- CHRM5 (cholinergic receptor muscarinic 5): pKi 7.454; gpcr
- EPHX2 (epoxide hydrolase 2): pIC50 4.61; enzyme
- KDM1A (lysine demethylase 1A): pIC50 5.67; enzyme
- NMUR2 (neuromedin U receptor 2): pEC50 5.92; gpcr
- XDH (xanthine dehydrogenase): pIC50 4.28; enzyme
